abnormal sweat gland morphology
Mus musculus, Mouse Genome Informatics, Mammalian Phenotype annotations of single-gene genotypes

any structural anomaly of any of the coil glands of the skin that secrete sweat

Identifier: MP:0000674
Parent terms: is a abnormal skin adnexa morphology; is a abnormal exocrine gland morphology
Child terms with annotated genes: abnormal eccrine sweat gland morphology (5); absent sweat gland (1)

Genes whose perturbation gives this phenotype (3):
- Nsdhl (NAD(P) dependent steroid dehydrogenase-like): Nsdhl<Str-1H>/Nsdhl<+> PMID:11005611
- Ctnnb1 (catenin beta 1): Ctnnb1<tm1(Nfkbia)Rsu>/Ctnnb1<+> PMID:11585809
- Wnt10a (WNT family member 10A): Wnt10a<tm1.1Smr>/Wnt10a<tm1.1Smr> PMID:28589954

Further genes annotated to more specific terms (5):
Lmna, Eda, Traf6, Edar, En1
